# IMP salvage

Organism: Bos taurus
Source: Gene Ontology annotations
Aspect: biological process
Evidence codes: IBA biological aspect of ancestor; IEA electronic annotation

Any process which produces inosine monophosphate from derivatives of it, without de novo synthesis.

Genes annotated directly (5):
- AMPD1 (adenosine monophosphate deaminase 1): involved in, IEA
- AMPD2 (adenosine monophosphate deaminase 2): involved in, IEA
- AMPD3 (adenosine monophosphate deaminase 3): involved in, IEA
- E1BA06: involved in, IBA; IEA
- HPRT1 (hypoxanthine phosphoribosyltransferase 1): involved in, IBA; IEA

Identifier: GO:0032264
Parent terms: is a IMP biosynthetic process; is a purine ribonucleotide salvage
